Organism: Mus musculus (genes given as human orthologs)
Source: Harmonizome dataset MPO Gene-Phenotype Associations
Set type: phenotype
Association: gene-phenotype associations from phenotyping studies of knockout mice
Measurement: association by various assays depending on phenotype

Genes (1260):
PHF20, ALOX5, TNFAIP1, ALX4, ENPP1, DUSP4, TNMD, KDM4B, SETD1A, PAX8, CSRNP1, CBX2, MRAP2, GRB2, SHROOM3, PRRX1, TTN, FOXC2, GPRC6A, MATN3, SNAPC4, FOXF2, SIRT6, CTSV, CXCR2,
ANTXR1, SETDB1, NACA, AGAP1, SLC39A13, SIX3, ACP5, MIB2, FGF21, MAPKBP1, DEF6, COL7A1, FREM2, HOXB6, UCHL1, SEMA3A, TOM1L2, TRPM6, NSDHL, ACVR2A, SALL1, SLC20A2, PAPPA2, SCN3B, WDR48,
EFEMP1, PAX6, HOXC9, DLL3, FOXI3, COL2A1, SOX11, COL12A1, ITGB1, TACC3, LGALS3, ATR, PRKG2, FAM151B, LUM, GABRA5, GTF2IRD1, TMEM132A, USP14, HOXC6, BARX2, EFNB1, RYR1, SLC25A21, TRIP11,
RPGRIP1L, IFNG, DCHS1, PTHLH, KMT2A, FGA, FIRRM, ATPAF2, NFXL1, RIC1, EGR2, SYNE1, PER1, PDPK1, MSGN1, OPA3, GPR55, IHH, SLC39A14, CCNE1, WNT5A, NLRP3, SIRT1, PCSK5, THRA,
SCYL1, MYSM1, EBF1, ESRRA, MYH10, KAT6B, ERCC2, ADAMTS2, GLCE, INPP5D, PIGA, TGFBR3, EPCIP, SUPV3L1, JAM2, DERL2, GATA3, RHOBTB3, ASXL1, THBS1, CRY2, PHOSPHO1, DEAF1, NEB, SPG7,
IFT80, CDX1, HOXB7, TP53BP2, WDR37, BGLAP, HELLS, DLX2, NR6A1, C3AR1, APC, GAB2, OTULIN, DUSP6, SALL3, CLEC3B, UNC93B1, FLNA, FIGN, PAX1, MLLT3, L3MBTL2, MGAT2, GATM, SPI1,
CD68, ELK4, USP38, DNMT3B, ALDH2, FMOD, SBNO2, PRDM5, IRF6, TCIRG1, SMAD5, LNPK, DMP1, VEGFA, AGER, ID1, MEX3C, CYP26A1, PKDCC, PLP1, CPLANE1, PHF14, TNNT3, TAB1, CREBBP,
MBTD1, TBX1, GRID1, RETREG3, SOCS2, EPG5, MDGA2, EVC2, AMELY, HOXD10, LRP2, FGFR2, DDHD1, LEP, NOS1AP, OFD1, BBS12, NBEAL2, RPS7, CCR2, IFNB1, IL12B, POSTN, WWP1, KMT5B,
IGF2BP1, CD36, DDR1, RGMA, HOXA3, RELA, HOXA4, COL11A1, RARB, NPY4R, XYLB, ARSB, KCNJ2, FGFRL1, FKRP, B9D1, FGF3, TYROBP, CD47, ACAN, SLC4A7, RNASE10, FARP2, LMX1B, STK36,
NEK1, WDR19, SOSTDC1, SETD5, WDR1, QRFPR, UROS, CDKN1C, MLEC, ALX1, FGF10, SETMAR, RAI1, INPP5E, ROBO1, BAZ1B, MMP9, RIPPLY2, MIR140, TIPARP, SULF1, SPTBN1, PARL, PC, NAGLU,
BDKRB2, SULF2, TNFRSF11B, GJA1, RNF169, SOST, GLI3, WNT9A, EVC, SIM2, STARD10, BMPER, CNR1, CASK, COL1A1, FAM20B, NOS2, THRB, ZIC2, OTX1, CYB561, CAND2, SELENON, INPP4B, DCTN5,
SLC5A2, SNAP25, SFN, PDK4, ADAM17, DNAI1, NACC1, SLC5A1, SECISBP2, EGFR, ATXN7, MAPK6, PDGFRA, USP1, NPR3, ARPC2, MN1, BMP6, NDUFS4, HDAC2, CHPF, HSD17B7, SLC12A2, MYMK, ATF2,
SIRT7, COL5A2, SH3BP2, GABRB3, ANP32B, FGF2, HOXD4, PLS3, NDC1, CUX1, ZDHHC13, PTH1R, PITX3, APOBEC2, IDUA, ACTA1, FAT4, ALG13, SLC13A1, OSTM1, HOXC10, SPART, SCHIP1, DMRT3, RFNG,
CLEC2D, HOXA10, NFKB1, CISD2, TRPS1, TYRP1, FOSL2, ZNF521, EDN1, C5AR1, CELSR1, TRAM2, PORCN, SLC18A3, ALPL, HCST, HOXA1, DNAH11, SP8, ATF4, SMARCA4, NBR1, ATMIN, ZMPSTE24, SAMD4A,
INHBA, LIFR, KIF14, SIK3, BMP4, BRPF1, ECE1, SLC7A7, AHCYL1, RRM2B, SIAH2, RND3, TGFBR1, EXT1, RGN, CD40, AFF3, GRHL3, IFT172, ANXA1, LIMK2, HOXC8, PIP4K2B, IGF2, UBE3B,
RLBP1, MEPE, NAPA, DNM3OS, CYP27B1, SKI, CHAD, EMX2, CCN2, OTOS, CTNNBIP1, ZCCHC14, RUNX2, PAX7, PTPN3, BRDT, HAPLN1, FGF9, NPPC, FOS, CREB3L2, LGI4, HS2ST1, CRH, CSF1,
UHRF1, ESCO1, TBC1D2B, SLIT3, INS, DLX5, SHH, MAST4, MYO1C, CACNA1H, HOXD11, PRKD3, SPP1, HOXB13, ADAM8, LTA, GBX2, ITGA7, CIT, NDP, ITGB1BP1, SOS1, TIMM23, GAD1, GRIN2D,
LEF1, MTA2, FTO, FREM1, PBX1, FLNB, PITX1, SCMH1, DSCC1, DMD, PER2, RPL24, ZEB1, HRAS, YBX1, FMN1, BMP5, CDX2, PDIA3, SH3PXD2B, BNC2, SUCO, RCAN2, PRICKLE1, P2RY13,
SUFU, TGFBR2, ESR2, SSBP2, GDF6, HOXD9, PTPN11, LRP4, RNF7, HOXB2, COMMD3-BMI1, ITGA11, COMP, KDM6A, PKD1, DNASE1L2, SLC12A6, MEF2C, RB1, ZAP70, PEX2, IL20RA, DKK1, ADRB2, STAT1,
MIA3, DLK1, CLSTN3, NSD2, NDST1, RASSF2, HYDIN, TAPT1, KIF3A, SGSH, TBX4, NCDN, SLC35D1, SRA1, RYK, KLF2, DVL2, SOX13, HOXD13, SSBP3, TOB2, PPT1, CNP, PRMT3, MATN1,
MYO7A, GALNS, TERT, HAND2, AGPAT2, NCOA1, PPARG, GALC, APOE, NKX3-2, IL4, PLEKHO1, MMP16, UNC13D, FBLIM1, LRIG1, MYO6, PIAS2, SPTA1, RPS6KA3, MTHFR, ZFAND5, CHD2, FERMT3, KIF1B,
SLC25A30, EFNA1, HOXA11, RPL38, CASR, TTC21B, GPR65, TFAP2A, MC3R, COL27A1, NABP2, MIA, MTM1, OSR2, RC3H1, SCN8A, FBLN1, GDF11, PSTPIP2, DUSP3, DLX6, NOTO, ACVR1, FANCA, MXRA7,
EPB41L5, AMPD3, CYP26B1, FST, AGTR2, GSK3A, ANO6, FBN2, ITGB2, TWIST2, FAM20C, PLCB1, ARID4A, LAMA2, TTLL4, IFT88, REL, WFIKKN1, HOXB9, HYAL1, SLC6A3, SPARC, NKD1, KLKB1, GLI2,
NOTCH3, LMX1A, ERCC1, SMS, CPAP, AGL, PRKAR1A, SLX4, MC4R, HOXA9, NOTCH1, SMARCAD1, CLCN1, TCOF1, DCN, CBX6, PGAP1, MARCKS, PRPSAP2, CLCN5, EIF2AK3, SLC4A11, TNF, HOXB8, SLC26A4,
NFE2, NACAD, CHRNA1, CHKB, NME5, NFIC, GSC, KAT6A, ATP2A2, NLK, XIAP, CASP3, GNAS, NKX2-1, PPP5C, RAB23, MBOAT7, CHUK, TRPV5, NPTN, FRZB, TCF7, CEBPE, FBXO11, CAMK4,
BTRC, DDR2, MSX1, CITED2, BPNT2, ANO1, SLC4A2, SPRY4, RUNX3, UBA2, PHC1, MCPH1, MGP, SOX5, MKS1, SLC40A1, PLAT, KIAA1217, NME7, E2F4, TOB1, TMEM64, DCSTAMP, MPV17, HOXB5,
AP2B1, SMAD2, MAPKAPK2, NCOR2, TBX22, RARG, DAAM2, COL1A2, SIGLEC15, WNT3A, CUL7, VANGL2, GDF2, ANKRD11, SPNS2, AXIN2, WWOX, CAV1, DUOX2, CADM1, TULP3, CLCN3, RSPO2, DPH1, SOX9,
PLA2G6, FGF18, MINDY1, ATN1, DLX1, NR1H4, GHR, MTSS1, SAFB, E2F6, MARCHF9, MYCN, ITGA10, SHOX2, DISP1, C3, DSCAM, BTD, CD40LG, SOX6, KIF7, ANKRD13A, CNMD, CNTNAP1, HOXB4,
PDS5B, HAT1, KITLG, LRRK1, STAG1, ID4, LEPR, ROR2, RLN1, NDRG2, GDF5, AMER1, CST5, SP3, CBX5, KL, CHSY1, PRLR, FAS, FSHR, HOXC4, PRKACA, CARTPT, DMXL2, HDAC4,
BUB1B, SERP1, PI16, MMP14, SMPD3, KCNJ9, FBXO45, EGR1, CACNA1S, ASXL2, XYLT1, NELL1, PCOLCE, MTA1, SCX, GJB2, PRG4, DLL1, CHD7, FGFR1, NSUN2, FAM107B, DRC1, MITF, SYK,
SYVN1, FHL2, HTT, WNT16, MYOG, STIM1, SCUBE1, CALCR, MCHR1, PAX9, POLG, IBSP, PYY, HS6ST1, AKAP9, BBS5, EHD1, SF3B1, IDS, BTG2, GAS1, OTX2, GUSB, IREB2, PLCG2,
NOG, ISL1, IFT25, PCSK6, LMNB1, SMURF2, NF2, MEGF8, CLU, DYM, SALL4, AKR1A1, ISG15, TERC, EXT2, ESR1, GRHL2, ATP6V0A4, METTL24, CLP1, MDFI, BRCA2, MYF6, DNAAF3, E2F5,
TOP2B, CTNNB1, CLDN18, FOXC1, MBNL2, DPPA4, CNBP, PEDS1, CSF1R, ITPK1, PYGO2, XPNPEP1, GPER1, SOX2, SOCS7, TGIF1, PRSS50, PRDM4, PTPN6, HOXD3, PLAGL1, TCF15, TWSG1, DNAAF4, IRF9,
PCMT1, JARID2, CLCN7, EGR3, CDX4, PLXND1, EYA1, UMOD, EVX2, MAP3K1, ITGB3, CTSK, FGF23, POU3F4, MMP13, LLGL1, NFIX, BAG3, HDAC6, TNS3, SUZ12, APAF1, DEGS1, RECQL4, AMBN,
COL11A2, TM7SF2, PDYN, FBN1, TRAF6, TP53, COL9A1, STARD5, SLC30A5, TLR4, HTRA1, IGHM, FGFR3, ATXN1L, CYCS, IFT57, GALNT3, IL6, KAT14, PTGER2, NOS1, HOXA5, BLZF1, MTF2, TBXT,
HOXA13, NPY2R, ATP6V0D2, TP63, SIX1, IGFALS, SC5D, ABCB4, FKBP8, GNAI3, CCN3, ADH5, CALCB, TRAFD1, VCP, NPHP3, IRAK3, PLXNA1, FIG4, LARGE1, EIF4H, WAS, DKK2, PTPN9, ZIC5,
RXFP2, SPRED2, SLC3A1, SMG1, SLC12A1, ALDH1A2, SQSTM1, TFPI, CHRD, BABAM2, BRAF, HOXA6, HES7, MYH1, LASP1, CCDC39, SOX8, LIMD1, MNT, BMPR2, SMAD3, TASP1, COA5, LMNA, LIF,
FRAS1, HIC1, LMBR1, HECTD2, POFUT1, GSX1, PITX2, CDON, PDGFC, HBEGF, ASCC3, KCTD10, SMURF1, GPC3, ALKBH1, ADAMTS6, PAPSS2, TP73, JDP2, ATXN1, RIPPLY1, TPO, BMAL1, LBR, MAP3K4,
LAMA5, KY, C10orf120, FOXG1, SLC34A1, PRKN, TMEM107, FOXN1, LTBP3, GREM1, JAM3, ARL6, LAMC2, PNN, TGFB1, PTH, BACH2, IL17RB, NR3C1, FKBP11, KHDRBS1, PEX7, SGPL1, CRTAP, SMC3,
ZIC3, GNPTAB, GLG1, TBX15, FUZ, GATA4, RING1, CYP19A1, CREB3L1, DIAPH1, GATA5, BRD4, NHERF1, ADGRF5, TMEM119, SRC, HECTD1, PCGF2, PARVB, GLRB, HHAT, PEX11B, EBF2, NXN, TBX3,
HOXD8, MYF5, TENM4, ACAP3, ANKH, DYNC2H1, EXOC3L2, USH1C, EN1, XBP1, EWSR1, MESP2, ANK1, GNA11, RARA, CHAT, CTNS, HOXC13, IFT27, WNT7A, IL6ST, TNFRSF1A, JMJD1C, WWTR1, SFRP1,
PZP, HOXB3, PTK7, MSX2, TBX18, MIGA2, EDNRB, NEU1, MMP2, SHARPIN, EPHA2, FARSA, OCLN, IFT38, SLC37A4, PSAP, MED31, NRARP, CYP51A1, SMN1, MSI1, DAB1, C1RL, L1CAM, INHA,
RBL1, GRM1, GHRHR, PGR, HDAC8, DHRS3, POU3F3, IGF2R, RGS10, ABL1, HOXA2, IL10, CRKL, TNIK, SP7, TGFB2, RECK, FAM117B, MKX, ZC3HC1, PEX3, COL10A1, LMO4, ACVR2B, SLC27A4,
MYO10, MECOM, HOXD12, MPZL3, GSN, BMPR1B, TCF4, BMP3, FZD9, RAF1, PTGS2, PSEN1, PSIP1, TM9SF4, ATP7A, GAA, HTR1B, FOXA2, SPEF2, ELMOD1, DLG1, SMARCAL1, AXIN1, MECP2, MEOX1,
CD14, NOS3, IFNAR1, CDC14B, IAPP, ACKR1, SF3B2, ZBTB16, RDH10, FLVCR1, EDNRA, SH3GL2, TBX6, GSK3B, TMEM67, CEBPB, VKORC1, VDR, KAT2A, CACNA2D2, MUSK, HNF1A, ABHD5, PPIB, G6PC1,
ADIPOQ, ZIC1, GSTA4, PRDM16, MPIG6B, CCL13, SATB2, CHST14, NPR2, INSL3, WDR35, EIF4E3, TNFRSF11A, BCL11B, HP1BP3, DPCD, FLT3, PDS5A, COL6A3, CACNB1, CSGALNACT1, BBX, KCNJ16, BMP7, P2RX7,
KDM7A, PTPN2, ERF, COL18A1, PAX3, LRP5, JAK1, HYAL2, DOP1B, TWIST1, CLIP2, TBX5, IRS1, ARL4D, SFRP2, MSTN, SLC44A5, PHEX, ASPA, PRKRA, THBS3, COL14A1, SERINC3, SLC39A4, RNF2,
SUMF1, TSHZ1, HIVEP3, KLF10, IGF1, LIN28A, CNOT3, GPR87, DMRT2, RXRA, GPR68, LFNG, SYTL1, LRP6, SEC23A, CBFB, PTPRE, HIP1, HMX1, GCM2, GABRB2, JAG2, DNAH5, NFKB2, DACT1,
CD44, OSCAR, EDA, CNN1, PTGER4, PFAS, NIPBL, PTPRC, HOXD1, YIPF1, CDC25A, ALDH1A3, BGN, SMOC1, CDO1, CEP290, LPAR4, GATA1, TRAF4, SCNN1B, PTCH1, DRD2, THBS2, FUOM, SLC26A2,
OAS1, APH1A, EYA3, FSTL1, HSPG2, ARHGAP1, PHC2, SACK1G, ERRFI1, BMP1, RTF1, DSG1, PAK1IP1, SLC4A4, DVL3, CTHRC1, CCR10, MZF1, ARL6IP5, CCND1, MAN2B1, MAFB, PRKCD, SLC38A10, WNT1,
CHST11, CDK5RAP2, UNCX, GGT1, SNAP47, ARID5B, ACP2, TNFSF11, FOXI1, LTBP1

Set: abnormal skeleton morphology
any structural anomaly of the bony framework of the body in vertebrates (Mammalian Phenotype Ontology, MP_0005508)
Link: http://www.informatics.jax.org/searches/Phat.cgi?id=MP:0005508
